# iron-sulfur cluster assembly

Organism: Danio rerio
Source: Gene Ontology annotations
Aspect: biological process
Evidence codes: IBA biological aspect of ancestor; IEA electronic annotation; IMP mutant phenotype; ISS sequence or structural similarity

The incorporation of iron and exogenous sulfur into a metallo-sulfur cluster.

Genes annotated directly (6):
- glrx5 (glutaredoxin 5 homolog (S. cerevisiae)): acts upstream of or within, IMP PMID:16110529
- ciao1 (cytosolic iron-sulfur assembly component 1): acts upstream of or within, IMP PMID:38411040 | involved in, IEA; IBA
- ciao3 (cytosolic iron-sulfur assembly component 3): involved in, ISS; IBA
- mms19 (MMS19 homolog, cytosolic iron-sulfur assembly component): acts upstream of or within, IMP PMID:38411040
- abcb7 (ATP binding cassette subfamily B member 7): involved in, ISS
- nubp1 (nucleotide binding protein 1 (MinD homolog, E. coli)): involved in, IEA; ISS; IBA

Genes annotated directly: involved in, IEA (6):
- fxn (frataxin)
- iscua (iron-sulfur cluster assembly enzyme a)
- iscub (iron-sulfur cluster assembly enzyme b)
- ndor1 (NADPH dependent diflavin oxidoreductase 1)
- nfu1 (NFU1 iron-sulfur cluster scaffold homolog (S. cerevisiae))
- zgc:110319 (zgc:110319)

Genes annotated directly: involved in, IEA; IBA (6):
- ciapin1 (cytokine induced apoptosis inhibitor 1)
- isca1 (iron-sulfur cluster assembly 1)
- isca2 (iron-sulfur cluster assembly 2)
- lyrm4a (LYR motif containing 4 a)
- lyrm4b (LYR motif containing 4)
- nubp2 (nucleotide binding protein 2 (MinD homolog, E. coli))

Further genes annotated to more specific terms (2):
fdx2 hscb

Identifier: GO:0016226
Synonyms: iron-sulphur cluster assembly
Parent terms: is a metallo-sulfur cluster assembly
Child terms with annotated genes: [2Fe-2S] cluster assembly (2); [4Fe-4S] cluster assembly (2)
